Organism: Sus scrofa
Source: Gene Ontology annotations
Aspect: biological process
Evidence codes: IEA electronic annotation; ISS sequence or structural similarity

Genes annotated directly (1):
- OXTR (oxytocin receptor): involved in, IEA; ISS

GO term: maternal behavior
Female behaviors associated with the care and rearing of offspring.
Identifier: GO:0042711
Synonyms: maternal behaviour
Parent terms: is a parental behavior
